response to heparin
Mus musculus, Gene Ontology annotations

Any process that results in a change in state or activity of a cell or an organism (in terms of movement, secretion, enzyme production, gene expression, etc.) as a result of a heparin stimulus.

Identifier: GO:0071503
Parent terms: is a response to nitrogen compound; is a response to oxygen-containing compound
Child terms with annotated genes: cellular response to heparin (3)
Aspect: biological process
Evidence codes: IEA electronic annotation; IMP mutant phenotype; ISO sequence orthology

Genes annotated directly (3):
- Ext1 (exostosin glycosyltransferase 1): acts upstream of or within, IMP PMID:21148566
- Gpihbp1 (GPI-anchored HDL-binding protein 1): involved in, ISO
- Actr3 (ARP3 actin-related protein 3): involved in, IEA

Further genes annotated to more specific terms (3):
Egr1, Slit2, Sox9
